Escherichia phage RB69: curated Gene Ontology annotations
Source: UniProt-GOA
Evidence codes: EXP inferred from experiment; IDA direct assay; ISS sequence or structural similarity

3'-5' exonuclease activity (molecular function, GO:0008408)
- 43 (DNA-directed DNA polymerase): enables, IDA PMID:17098747

DNA polymerase activity (molecular function, GO:0034061)
- 43: enables, EXP PMID:17098747; enables, EXP PMID:24116139; enables, EXP PMID:22616982

DNA-directed DNA polymerase activity (molecular function, GO:0003887)
- 43: enables, IDA PMID:17098747

dGMP kinase activity (molecular function, GO:0050316)
- 1 (Deoxynucleotide monophosphate kinase): enables, ISS

dTMP kinase activity (molecular function, GO:0004798)
- 1: enables, ISS
